Compound: tasurgratinib
Species: Homo sapiens
Database: Probes & Drugs

Targets (5):
- FGF2 (fibroblast growth factor 2): biochemical pActivity 8.35
- FGFR1 (fibroblast growth factor receptor 1): inhibitor; biochemical pActivity 8.24; drug target
- FGFR2 (fibroblast growth factor receptor 2): inhibitor; biochemical pActivity 8.35
- FGFR3 (fibroblast growth factor receptor 3): inhibitor; biochemical pActivity 8.27
- FGFR4 (fibroblast growth factor receptor 4): inhibitor; biochemical pActivity 6.19
